mmu-miR-1929-5p
Mus musculus, DIANA-TarBase v9

Targets supported by HITS-CLIP (6):
- Acadm (acyl-Coenzyme A dehydrogenase, medium chain)
- H2-K1 (histocompatibility 2, K1, K region)
- Mphosph8 (M-phase phosphoprotein 8)
- Rpl6 (ribosomal protein L6)
- Supt16 (SPT16, facilitates chromatin remodeling subunit)
- Washc1 (WASH complex subunit 1)
